Reduced 3-methylcrotonyl CoA carboxylase activity in cultured fibroblasts
Homo sapiens, Human Phenotype Ontology gene annotations

Activity of 3-methylcrotonyl-CoA carboxylase (EC 6.4.1.4) below the lower limit of normal in cultured fibroblasts.

Identifier: HP:4000206
Synonyms: 3-methylcrotonyl CoA carboxylase low in fibroblasts
Parent terms: is a Abnormal enzyme activity in cultured fibroblasts

Genes with this phenotype in their diseases (1):
- MCCC1 (methylcrotonyl-CoA carboxylase subunit 1): 3-methylcrotonyl-CoA carboxylase 1 deficiency (OMIM:210200, 2/2)
